microRNA set: CHRNA9
Species: Homo sapiens
Database: miEAA, miRTarBase mature

microRNAs (1):
- hsa-miR-98-5p
